Gene set: PMC6129399-NIHMS967171-supplement-Supp Data 6.xlsx-Day14 Dcas9 HEK 293 T Gene Summ-Id EPHA3
Species: Homo sapiens
Database: Enrichr library Rummagene kinases
Study: PMC6129399
Set type: gene sets mined from supplementary tables of open-access papers
Resource: https://rummagene.com/

Genes (89):
- ABCG8 (ATP binding cassette subfamily G member 8)
- ADH7 (alcohol dehydrogenase 7 (class IV), mu or sigma polypeptide)
- CABP5 (calcium binding protein 5)
- COPA (coat protein complex I subunit alpha)
- COPB1 (coat protein complex I subunit beta 1)
- COPS2 (COP9 signalosome subunit 2)
- COPS4 (COP9 signalosome subunit 4)
- COPS6 (COP9 signalosome subunit 6)
- COPS8 (COP9 signalosome subunit 8)
- COPZ1 (coat protein complex I subunit zeta 1)
- CRYGB (crystallin gamma B)
- CYP7A1 (cytochrome P450 family 7 subfamily A member 1)
- DEFB129 (defensin beta 129)
- DMRTB1 (DMRT like family B with proline rich C-terminal 1)
- DMRTC2 (DMRT like family C2)
- GARIN3 (golgi associated RAB2 interactor family member 3)
- IL22 (interleukin 22)
- IL38 (interleukin 38)
- KRT25 (keratin 25)
- KRT74 (keratin 74)
- KRT77 (keratin 77)
- KRT9 (keratin 9)
- LHX5 (LIM homeobox 5)
- LYZL6 (lysozyme like 6)
- MRGPRD (MAS related GPR family member D)
- NLRP5 (NLR family pyrin domain containing 5)
- NPHS2 (NPHS2 stomatin family member, podocin)
- NPSR1 (neuropeptide S receptor 1)
- NUP133 (nucleoporin 133)
- NUP205 (nucleoporin 205)
- NUP54 (nucleoporin 54)
- NUP93 (nucleoporin 93)
- NUP98 (nucleoporin 98 and 96 precursor)
- OC90 (otoconin 90)
- OLIG2 (oligodendrocyte transcription factor 2)
- OR12D1 (olfactory receptor family 12 subfamily D member 1 (gene/pseudogene))
- OR12D2 (olfactory receptor family 12 subfamily D member 2)
- OR52E6 (olfactory receptor family 52 subfamily E member 6)
- OR52E8 (olfactory receptor family 52 subfamily E member 8)
- OR9Q2 (olfactory receptor family 9 subfamily Q member 2)
- OTUD6A (OTU deubiquitinase 6A)
- PLA2G2E (phospholipase A2 group IIE)
- POLA1 (DNA polymerase alpha 1, catalytic subunit)
- POLR2A (RNA polymerase II subunit A)
- POLR2D (RNA polymerase II subunit D)
- POLR2F (RNA polymerase II, I and III subunit F)
- POU4F2 (POU class 4 homeobox 2)
- PSMA3 (proteasome 20S subunit alpha 3)
- PSMB2 (proteasome 20S subunit beta 2)
- PSMB3 (proteasome 20S subunit beta 3)
- PSMC1 (proteasome 26S subunit, ATPase 1)
- PSMC2 (proteasome 26S subunit, ATPase 2)
- PSMC4 (proteasome 26S subunit, ATPase 4)
- PSMD1 (proteasome 26S subunit, non-ATPase 1)
- PSMD11 (proteasome 26S subunit, non-ATPase 11)
- PSMD6 (proteasome 26S subunit, non-ATPase 6)
- PSMD7 (proteasome 26S subunit, non-ATPase 7)
- RNASE9 (ribonuclease A family member 9 (inactive))
- RPL11 (ribosomal protein L11)
- RPL18A (ribosomal protein L18a)
- RPL27 (ribosomal protein L27)
- RPL3 (ribosomal protein L3)
- RPL30 (ribosomal protein L30)
- RPL34 (ribosomal protein L34)
- RPL35A (ribosomal protein L35a)
- RPL36 (ribosomal protein L36)
- RPL5 (ribosomal protein L5)
- RPL6 (ribosomal protein L6)
- RPL9 (ribosomal protein L9)
- RPS11 (ribosomal protein S11)
- RPS13 (ribosomal protein S13)
- RPS19 (ribosomal protein S19)
- RPS24 (ribosomal protein S24)
- RPS27 (ribosomal protein S27)
- RPS3A (ribosomal protein S3A)
- RPS7 (ribosomal protein S7)
- RPS8 (ribosomal protein S8)
- RPS9 (ribosomal protein S9)
- RPTN (repetin)
- RXFP2 (relaxin family peptide receptor 2)
- SPATA16 (spermatogenesis associated 16)
- TAAR1 (trace amine associated receptor 1)
- TAAR8 (trace amine associated receptor 8)
- TAS2R13 (taste 2 receptor member 13)
- TGM6 (transglutaminase 6)
- TPH2 (tryptophan hydroxylase 2)
- TRIM42 (tripartite motif containing 42)
- VN1R2 (vomeronasal 1 receptor 2)
- VN1R3 (vomeronasal 1 receptor 3)
